Disease: nephrolithiasis
Species: Homo sapiens
Database: Rat Genome Database disease ontology annotations
Description: A kidney disease characterized by the formation of stoney concentrations in the kidneys.
Identifier: DOID:585
Synonyms: calcium oxalate urolithiasis; calculus of kidney and ureter; stone - kidney/ureter; UAN
Parent terms: is a urolithiasis; is a kidney disease
Child terms with annotated genes: Dent disease (3); calcium oxalate nephrolithiasis (38); uric acid nephrolithiasis (3); AZOOSPERMIA, OBSTRUCTIVE, WITH NEPHROLITHIASIS (1)
Evidence codes: EXP inferred from experiment; IAGP association of genotype and phenotype; ISO sequence orthology

Genes annotated directly (26):
- SLC26A1 (solute carrier family 26 member 1): IAGP from ClinVar PMID:25741868
- ATP8A2 (ATPase phospholipid transporting 8A2): IAGP from ClinVar PMID:25741868
- TRPV5 (transient receptor potential cation channel subfamily V member 5): IAGP from ClinVar
- CYFIP2 (cytoplasmic FMR1 interacting protein 2): IAGP from ClinVar PMID:21107423
- ABCC6 (ATP binding cassette subfamily C member 6): IAGP from ClinVar; IAGP from ClinVar PMID:10835642; IAGP from ClinVar PMID:15459974; 2 more
- SLC3A1 (solute carrier family 3 member 1): IAGP from ClinVar
- TGFB1 (transforming growth factor beta 1): treatment, ISO PMID:24712822
- RGS14 (regulator of G protein signaling 14): IAGP PMID:22396660
- CASR (calcium sensing receptor): IAGP PMID:20067903
- AHSG (alpha 2-HS glycoprotein): IAGP from ClinVar PMID:24886237
- PKD1 (polycystin 1, transient receptor potential channel interacting): IAGP from ClinVar PMID:11967008; IAGP from ClinVar PMID:25741868
- HAO1 (hydroxyacid oxidase 1): IAGP from ClinVar PMID:24886237
- CLCN5 (Cl-/H+ antiporter 5): IAGP from ClinVar; IAGP from ClinVar PMID:25741868; IAGP from ClinVar PMID:28492532
- ZC4H2 (zinc finger C4H2-type containing): IAGP from ClinVar PMID:25741868
- CYP24A1 (cytochrome P450 family 24 subfamily A member 1): EXP from CTD PMID:22337913
- AGXT (alanine--glyoxylate aminotransferase): IAGP from ClinVar PMID:10541294; IAGP from ClinVar PMID:10960483
- SLC34A3 (solute carrier family 34 member 3): IAGP from ClinVar
- IDUA (alpha-L-iduronidase): IAGP from ClinVar PMID:25741868
- FA2H (fatty acid 2-hydroxylase): IAGP from ClinVar PMID:25741868
- XDH (xanthine dehydrogenase): IAGP from ClinVar PMID:25741868
- PTCH1 (patched 1): IAGP from ClinVar PMID:25741868
- CNTN1 (contactin 1): IAGP from ClinVar PMID:28492532
- GLMN (glomulin): IAGP from ClinVar PMID:25741868
- SLC34A1 (solute carrier family 34 member 1): IAGP from ClinVar PMID:16199547; IAGP PMID:22396660 | onset, ISO PMID:18337544
- GSR (glutathione-disulfide reductase): ISO PMID:16670437
- CD44 (CD44 molecule (IN blood group)): IAGP from ClinVar PMID:24886237

Further genes annotated to more specific terms (35):
- CLDN14 (claudin 14)
- MPO (myeloperoxidase)
- BGLAP (bone gamma-carboxyglutamate protein)
- OCRL (OCRL inositol polyphosphate-5-phosphatase)
- SPP1 (secreted phosphoprotein 1)
- AMBP (alpha-1-microglobulin/bikunin precursor)
- ADAMTS2 (ADAM metallopeptidase with thrombospondin type 1 motif 2)
- COL4A4 (collagen type IV alpha 4 chain)
- IFNG (interferon gamma)
- TLR2 (toll like receptor 2)
- IL1RN (interleukin 1 receptor antagonist)
- SLC5A2 (solute carrier family 5 member 2)
- PTH (parathyroid hormone)
- FN1 (fibronectin 1)
- SLC25A25 (solute carrier family 25 member 25)
- ATRX (ATRX chromatin remodeler)
- TRPM7 (transient receptor potential cation channel subfamily M member 7)
- GSTP1 (glutathione S-transferase pi 1)
- INPP5B (inositol polyphosphate-5-phosphatase B)
- TLR4 (toll like receptor 4)
- KCNJ1 (potassium inwardly rectifying channel subfamily J member 1)
- OXGR1 (oxoglutarate receptor 1)
- CAT (catalase)
- SOD1 (superoxide dismutase 1)
- HOGA1 (4-hydroxy-2-oxoglutarate aldolase 1)
- CA2 (carbonic anhydrase 2)
- NHERF1 (NHERF family PDZ scaffold protein 1)
- AIRE (autoimmune regulator)
- CLDN2 (claudin 2)
- EPHB4 (EPH receptor B4)
- F2 (coagulation factor II, thrombin)
- POMC (proopiomelanocortin)
- COL2A1 (collagen type II alpha 1 chain)
- MGP (matrix Gla protein)
- ZNF365 (zinc finger protein 365)
